Organism: Danio rerio
Source: FishEnrichr library WikiPathways 2018
Set type: genes taking part in a curated pathway

Genes (64):
notch3, lck, jun, appa, lfng, gsk3ba, pik3r1, jak2b, snw1, skp2, fhl1a, notch2, ep300a, cdk2, mfng, psenen, lef1, tp53, dll4, smad3b, smad1, ncor2, egf, mef2cb, hes6,
mapk3, psen1, numb, yy1a, psen2, numbl, smad4a, fbxw7, maml1, ncor1, pik3r2, mapk1, stat3, her15.2, jag2b, cntn1b, notch1b, cul1a, dtx4a, adam10a, cntfr, her15.1, wdr12, hey2, zgc:114200,
zfpm1, aph1b, kat2b, hes1, rbpjb, rbx1, dld, hey1, tcf3b, hdac1, rela, pofut1, jag1b, ascl1a

Gene list: Delta-Notch Signaling Pathway WP1382
